TETRAMETHYLKAEMPFEROL
Homo sapiens, Probes & Drugs

Targets (4):
- ADORA1 (adenosine A1 receptor): biochemical pActivity 5.97
- ADORA3 (adenosine A3 receptor): cellular pActivity 5.47
- SLC22A1 (solute carrier family 22 member 1): cellular pActivity 4.33
- SLC22A2 (solute carrier family 22 member 2): cellular pActivity 4.4
